Organism: Rattus norvegicus
Source: Rat Genome Database Pathway Ontology annotations
Evidence codes: ISO sequence orthology

Genes annotated directly: ISO from SMPDB (7):
- Cyp2c79 (cytochrome P450, family 2, subfamily c, polypeptide 79)
- Cyp2b3 (cytochrome P450, family 2, subfamily b, polypeptide 3)
- Cyp3a2 (cytochrome P450, family 3, subfamily a, polypeptide 2)
- Cyp2c6 (cytochrome P450, family 2, subfamily C, polypeptide 6)
- Gstm1 (glutathione S-transferase mu 1)
- Aldh1a1 (aldehyde dehydrogenase 1 family, member A1)
- Aldh3a1 (aldehyde dehydrogenase 3 family, member A1)

Pathway: cyclophosphamide pharmacodynamics pathway
The pathway of cyclophosphamide-target interaction and of the biochemical or physiological responses to drug. The alkylating drug is used for the treatment of several cancer types but its toxicity can have severe adverse effects. Genetic variations can cause differences in the response of the organism to the drug.
Identifier: PW:0002109
Parent terms: is a cyclophosphamide drug pathway
